Gene set: peptide transport (GO:0015833)
Species: Drosophila melanogaster
Database: FlyEnrichr library GO Biological Process 2018
Set type: genes annotated to a Gene Ontology biological process

Genes (17):
- emb (embargoed)
- Chmp1 (Charged multivesicular body protein 1)
- Scamp (scamp)
- CHMP2B (Charged multivesicular body protein 2b)
- RanBP3 (Ran binding protein 3)
- CG42390 (uncharacterized protein)
- Nup50 (Nucleoporin 50kD)
- tamo (tamo)
- yin (yin)
- Lap1 (Lap1)
- AP-2alpha (Adaptor Protein complex 2, alpha subunit)
- CG45076 (uncharacterized protein)
- Vps24 (Vacuolar protein sorting 24)
- Vps2 (Vacuolar protein sorting 2)
- Nup358 (Nucleoporin 358kD)
- bic (bicaudal)
- Sara (Smad anchor for receptor activation)
